Organism: Gallus gallus
Source: Gene Ontology annotations
Aspect: biological process
Evidence codes: IBA biological aspect of ancestor; IEA electronic annotation; ISS sequence or structural similarity

Genes annotated directly (1):
- CFAP65 (cilia and flagella associated protein 65): involved in, IBA; IEA; ISS

Genes annotated directly: involved in, IBA (8):
CEP131, TTLL5, C1HXORF59, TTLL1, TTC12, CFAP20, MEIG1, TPGS1

Genes annotated directly: involved in, IBA; IEA (7):
ARMC2, CFAP97D1, SPEF2, CFAP43, IQCG, CFAP44, CFAP206

Genes annotated directly: involved in, IEA (8):
DNAH3, DNAH12, DRC7, CCDC146, DNAH1, ZMYND12, MNS1, CFAP58

GO term: sperm axoneme assembly
The assembly and organization of the sperm flagellar axoneme, the bundle of microtubules and associated proteins that forms the core of the eukaryotic sperm flagellum, and is responsible for movement.
Identifier: GO:0007288
Parent terms: is a developmental process involved in reproduction; is a axoneme assembly; part of sperm flagellum assembly
